# GOBP_REGULATION_OF_TRANSLATION

Organism: Homo sapiens
Source: MSigDB 2026.2.Hs, GO biological process

regulation of translation

Members (414):
AARS1, ABCF1, ACO1, AGO1, AGO2, AGO3, AGO4, AIRE, AJUBA, AKT2, ALKBH1, ALKBH3, ALKBH5, ANG, APP, ATF4, ATXN2, BCL3, BOLL, BTG2, BZW1, BZW2, C1QBP, C8orf88, CALR,
CAPRIN1, CCL5, CD28, CELF1, CELF4, CIRBP, CNBP, CNOT1, CNOT10, COA3, CPEB1, CPEB2, CPEB3, CPEB4, CSDE1, CSNK2A1, CTIF, CYFIP1, DAP, DAPK1, DAPK3, DAPL1, DAZ1, DAZ2, DAZ3,
DAZ4, DAZL, DDX1, DDX25, DDX3X, DDX6, DHFR, DHFRP1, DHX29, DHX36, DHX57, DHX9, DIO2, DNAJC3, DUS3L, EEF1AKMT1, EEF1AKMT2, EEF2, EEF2K, EEF2KMT, EEFSEC, EIF1, EIF1B, EIF2A, EIF2AK1,
EIF2AK2, EIF2AK3, EIF2AK4, EIF2B1, EIF2B2, EIF2B3, EIF2B4, EIF2B5, EIF2S1, EIF2S2, EIF2S3, EIF3B, EIF3C, EIF3E, EIF3H, EIF3K, EIF4A1, EIF4A2, EIF4A3, EIF4B, EIF4E, EIF4E2, EIF4EBP1, EIF4EBP2, EIF4EBP3,
EIF4ENIF1, EIF4G1, EIF4G2, EIF4G3, EIF4H, EIF5, EIF5A, EIF5B, EIF6, ELAVL1, ELP1, ELP2, ELP3, ELP4, ELP5, ELP6, ENC1, EPHA4, EPRS1, ERBB2, ETF1, FASTKD3, FMR1, FOXO3, FXR1,
FXR2, GAPDH, GCN1, GEMIN5, GIGYF1, GIGYF2, GRB7, GSPT1, GUF1, GZMB, HABP4, HELZ, HHEX, HNRNPD, HNRNPU, HSPB1, HTATIP2, IFRD2, IGF2BP1, IGF2BP2, IGF2BP3, IGFBP5, IL6, ILF3, IMPACT,
INPP5E, IREB2, ITGA2, JMJD4, KHDRBS1, KLHL25, KRT13, KRT17, LARP1, LARP1B, LARP4, LARP4B, LIMD1, LIN28A, LRPPRC, LSM14A, MALSU1, MAP3K20, MAPKAPK5, METAP1, METAP2, METTL14, METTL18, METTL3, METTL5,
METTL8, MIF4GD, MIR1-1, MIR100, MIR101-1, MIR103A1, MIR106A, MIR106B, MIR107, MIR10B, MIR125A, MIR125B1, MIR126, MIR1271, MIR128-1, MIR132, MIR133B, MIR134, MIR135B, MIR138-1, MIR141, MIR144, MIR145, MIR146A, MIR148A,
MIR148B, MIR15A, MIR15B, MIR16-1, MIR17, MIR181A2, MIR181B1, MIR181C, MIR181D, MIR182, MIR19B1, MIR200B, MIR200C, MIR204, MIR205, MIR208A, MIR20A, MIR21, MIR210, MIR212, MIR214, MIR218-1, MIR221, MIR24-1, MIR26B,
MIR27A, MIR27B, MIR28, MIR298, MIR299, MIR29A, MIR29B1, MIR29C, MIR31, MIR345, MIR346, MIR365A, MIR378A, MIR379, MIR448, MIR483, MIR495, MIR499A, MIR503, MIR520B, MIR520C, MIR520E, MIR590, MIR6086, MIR659,
MIR874, MIR877, MIR9-1, MIR92A1, MIR939, MIR96, MIR98, MIRLET7A1, MIRLET7I, MIURF, MPV17L2, MRPL1, MRPL13, MRPL4, MSI1, MSI2, MTG1, MTG2, MTOR, MTPN, NANOS1, NANOS2, NANOS3, NAT10, NCBP1,
NCBP2, NCK1, NCK2, NEURL1, NFAT5, NIBAN1, NMNAT2, NOLC1, NPM1, NSUN3, NSUN5, NUCLEOLIN, OGFOD1, OGT, OTUD6B, PABPC1, PABPC1L, PAIP1, PAIP2, PAIP2B, PARP16, PASK, PATL1, PATL2, PCIF1,
PINK1, PIWIL2, PKM, PKP1, PLD1, PLXNB2, PML, POLDIP3, PPP1CA, PPP1R15A, PRG3, PRKCA, PRKCH, PRKDC, PRMT1, PRR16, PRRC2A, PRRC2B, PRRC2C, PUM2, PUM3, PURA, PURB, PUS7, PYM1,
QKI, QTGAL, QTMAN, RACK1, RARA, RBM24, RBM3, RBM4, RBM4B, RGS2, RIDA, RMND1, RNF139, RPL10, RPL13A, RPL26, RPL5, RPS27L, RPS3, RPS4X, RPS6KA1, RPS6KA3, RPS6KB1, RPS6KB2, RPUSD3,
RPUSD4, SAMD4A, SAMD4B, SARS1, SCRIB, SECISBP2, SECISBP2L, SELENOT, SEPSECS, SERBP1, SESN2, SH3BGRL, SHFL, SHMT1, SHMT2, SLC6A6, SMYD5, SRP9, SSB, SURMIR, SYNCRIP, TACO1, TCOF1, TENT5B, THBS1,
TIA1, TIFAB, TNRC6A, TNRC6B, TNRC6C, TOB1, TPR, TRAP1, TRIM71, TRNAU1AP, TRUB2, TYMS, UCN, UHMK1, UNK, UPF1, UPF3A, UPF3B, UQCC2, USP16, WT1, WTIP, XRN1, YBX1, YBX2,
YBX3, YTHDF1, YTHDF2, YTHDF3, ZAR1, ZAR1L, ZCCHC13, ZCCHC4, ZFP36, ZFP36L1, ZFP36L2, ZNF385A, ZNF540, ZNF598

Exact source: GO:0006417
